# receptor localization to synapse (GO:0097120)

Organism: Caenorhabditis elegans
Source: WormEnrichr library GO Biological Process AutoRIF Predicted zscore
Set type: genes predicted for the term from their co-expression with genes already linked to it

Genes (200):
T12A7.2, F10E7.9, lad-2, cfi-1, rgs-6, tbc-16, gfrl-1, cest-19, unc-77, ncx-4, rpy-1, lin-14, pde-1, egl-19, plx-2, tom-1, apt-9, ida-1, nep-21, inx-1, zag-1, pitp-1, dyn-1, mfsd-6, mpz-1,
nlr-1, unc-9, bug-1, unc-44, max-1, camt-1, prhg-1, Y54G2A.26, F21D12.3, syd-1, unc-73, unc-58, nep-26, dmsr-1, unc-7, tpa-1, rab-3, cal-4, zfh-2, gbb-1, cmk-1, pll-1, seb-3, nca-2, unc-36,
nssp-70, aex-3, acy-1, exc-7, unc-13, ZK287.1, snt-1, marc-5, K09F5.6, dgk-3, kcnl-1, spv-1, unc-70, gpa-7, dgk-1, hlh-30, sem-4, sto-2, sol-1, T28D6.4, shl-1, arcp-1, unc-80, syg-1, ptp-1,
daf-5, unc-10, egl-30, dlk-1, cla-1, B0198.3, C26D10.6, unc-103, pghm-1, unc-79, kin-1, twk-17, dyc-1, F32B5.7, glr-1, ptp-3, unc-2, amt-3, lim-9, shk-1, gpcp-1, rbf-1, abts-3, C29H12.6, tag-180,
K05F1.6, jnk-1, unc-104, hif-1, kin-2, cah-6, cab-1, cdka-1, glc-3, W05H12.1, ilcr-1, pdfr-1, lgc-39, ubc-17, unc-41, gpr-158, cdk-14, slo-2, ptl-1, lec-3, dgk-5, H01G02.3, cpna-5, sad-1, cah-2,
exp-2, unc-43, tax-6, jph-1, ZK265.7, Y64G10A.7, egl-8, jip-1, tyra-3, trp-2, T28D6.5, madd-4, twk-2, lev-10, che-12, unc-49, F54G2.1, W03G11.4, slo-1, mec-1, avr-14, dmsr-8, unc-14, fmil-1, glr-5,
C03H5.6, gar-2, dop-5, ckr-2, unc-1, unc-18, nrsn-1, frm-8, acy-2, trk-1, rimb-1, ZC581.9, clh-2, tmc-1, Y73F8A.5, bam-2, mgl-3, egl-2, dop-2, nhr-1, unc-53, H11E01.3, DH11.5, lge-1, snt-4,
sipa-1, F54E4.3, tmem-132, klp-4, nrx-1, T13H5.1, pde-4, plc-1, feh-1, gbb-2, rga-6, npr-2, kin-29, qui-1, olrn-1, F28E10.1, ccb-1, frm-3, clip-1, H10E21.5, rhgf-1, ctbp-1, twk-43, nep-11, cha-1
